# decreased t cell apoptosis

Organism: Mus musculus (genes given as human orthologs)
Source: Harmonizome dataset MPO Gene-Phenotype Associations
Set type: phenotype
Association: gene-phenotype associations from phenotyping studies of knockout mice
Measurement: association by various assays depending on phenotype

decrease in the number of T cells undergoing programmed cell death (Mammalian Phenotype Ontology, MP_0006414)

Genes (30):
- BCL2L11 (BCL2 like 11)
- BMF (Bcl2 modifying factor)
- CASP9 (caspase 9)
- CCDC86 (coiled-coil domain containing 86)
- CD247 (CD247 molecule)
- CD274 (CD274 molecule)
- CDK6 (cyclin dependent kinase 6)
- CYP11A1 (cytochrome P450 family 11 subfamily A member 1)
- DEF6 (DEF6 guanine nucleotide exchange factor)
- DTX1 (deltex E3 ubiquitin ligase 1)
- ETS1 (ETS proto-oncogene 1, transcription factor)
- GZMB (granzyme B)
- KLF13 (KLF transcription factor 13)
- LCN2 (lipocalin 2)
- MAP2K3 (mitogen-activated protein kinase kinase 3)
- MAPK8 (mitogen-activated protein kinase 8)
- MAPK9 (mitogen-activated protein kinase 9)
- MDM2 (MDM2 proto-oncogene)
- MDM4 (MDM4 regulator of p53)
- NDRG1 (N-myc downstream regulated 1)
- NR3C1 (nuclear receptor subfamily 3 group C member 1)
- PERP (p53 apoptosis effector related to PMP22)
- PRF1 (perforin 1)
- PRKCQ (protein kinase C theta)
- PRKDC (protein kinase, DNA-activated, catalytic subunit)
- RHOH (ras homolog family member H)
- RNASEL (ribonuclease L)
- TMEM109 (transmembrane protein 109)
- TNFRSF25 (TNF receptor superfamily member 25)
- TP53 (tumor protein p53)

Link: http://www.informatics.jax.org/searches/Phat.cgi?id=MP:0006414
